Phenotype: abnormal vitelline vasculature morphology
Species: Mus musculus
Database: Mouse Genome Informatics, Mammalian Phenotype annotations of single-gene genotypes
Description: any structural anomaly of the vascular network that supplies the yolk sac
Identifier: MP:0003229
Synonyms: abnormal omphalomesenteric vasculature; abnormal yolk sac vasculature
Parent terms: is a abnormal vascular development; is a abnormal extraembryonic tissue morphology
Child terms with annotated genes: absent vitelline blood vessels (65); disorganized yolk sac vascular plexus (22); abnormal vitelline artery morphology (2); abnormal vitelline vein morphology (34)

Genes whose perturbation gives this phenotype (152):
- Lipt2: Lipt2<em1(IMPC)Bay>/Lipt2<em1(IMPC)Bay>
- F2r: F2r<tm1Ajc>/F2r<tm1Ajc> PMID:11533492
- Ccnf: Ccnf<tm1.1Sje>/Ccnf<tm1.1Sje> PMID:14993286
- Amot: Amot<tm1Bhr>/Amot<tm1Bhr> PMID:17699752; Amot<tm1Bhr>/Y PMID:17699752
- F2: F2<tm1Jes>/F2<tm1Jes> PMID:9636196
- Ep300: Ep300<tm1Dli>/Ep300<tm1Dli> PMID:9590171
- Pabir1: Pabir1<em2Yhua>/Pabir1<+> PMID:36715298
- Ovol2: Ovol2<tm1Sito>/Ovol2<tm1Sito> PMID:17573777
- Crb2 (crumbs family member 2): Crb2<tm1Vlcg>/Crb2<tm1Vlcg> PMID:22072575
- Pkn2: Pkn2<tm1a(KOMP)Wtsi>/Pkn2<tm1a(KOMP)Wtsi> PMID:26774483
- Tgfbr2: Tgfbr2<tm1Mmt>/Tgfbr2<tm1Mmt> PMID:8873772
- Zfp568: Zfp568<chato>/Zfp568<chato> PMID:21094155
- Atp7a: Atp7a<Mo-Tohm>/Y PMID:16338116
- Foxo1: Foxo1<tm1.1Dac>/Foxo1<tm1.1Dac> PMID:22055502
- Palb2 (partner and localizer of BRCA2): Palb2<tm1.2Dli>/Palb2<tm1.2Dli> PMID:23657012
- Senp1: Senp1<tm1.1Wami>/Senp1<tm1.1Wami> PMID:20457756
- F3: F3<tm1Dco>/F3<tm1Dco> PMID:8779717; F3<tm1Jld>/F3<tm1Jld> PMID:8692802; F3<tm1Fct>/F3<tm1Fct> PMID:24879059
- Slc8a1: Slc8a1<tm1Sjc>/Slc8a1<tm1Sjc> PMID:11344090; Slc8a1<tm1Yin>/Slc8a1<tm1Yin> PMID:10967099
- Acvrl1 (activin A receptor, type II-like 1): Acvrl1<tm1Enl>/Acvrl1<tm1Enl> PMID:10716993; Acvrl1<tm1Dyl>/Acvrl1<tm1Dyl> PMID:11062473; Acvrl1<tm1Dgen>/Acvrl1<tm1Dgen> PMID:22783020
- Fosl1 (fos-like antigen 1): Fosl1<tm1Wag>/Fosl1<tm1Wag> PMID:11044407
- Ncoa6: Ncoa6<tm1.1Jkr>/Ncoa6<tm1.1Jkr> PMID:12446700
- Rgcc: Rgcc<tm1(KOMP)Wtsi>/Rgcc<tm1(KOMP)Wtsi> PMID:23695833
- Qki (quaking, KH domain containing RNA binding): Qki<tm1Imeg>/Qki<tm1Imeg> PMID:14706070; Qki<qk-k2>/Qki<qk-k2> PMID:11892011; Qki<qk-l1>/Qki<qk-l1> PMID:16470614
- Map3k7: Map3k7<Gt(XB444)Byg>/Map3k7<Gt(XB444)Byg> PMID:16556914; Map3k7<tm1.1Mds>/Map3k7<tm1.1Mds> PMID:17085580
- Lemd3: Lemd3<Gt(XST167)Byg>/Lemd3<Gt(XST167)Byg> PMID:16943282
- Poglut1: Poglut1<Gt(IST10323G11)Tigm>/Poglut1<Gt(IST10323G11)Tigm> PMID:21490058
- Smo: Smo<tm1Amc>/Smo<tm1Amc> PMID:17881493
- Tbx3: Tbx3<tm1Pa>/Tbx3<tm1Pa> PMID:12668638; Tbx3<tm1Jcib>/Tbx3<tm1Jcib> PMID:17460765
- Vegfa: Vegfa<tm1Gne>/Vegfa<+> PMID:8602242; Vegfa<tm2.1Nagy>/Vegfa<tm2.1Nagy> PMID:11934854; Vegfa<tm1Dco>/Vegfa<+> PMID:8602241
- Erbb2: Erbb2<l11Jus8>/Erbb2<l11Jus8> PMID:25269082
- Pros1: Pros1<tm1.2Grl>/Pros1<tm1.2Grl> PMID:19729839
- Gxylt1: Gxylt1<em1(IMPC)Bay>/Gxylt1<em1(IMPC)Bay>
- Aggf1: Aggf1<Gt(PT036)Byg>/Aggf1<+> PMID:27522498; Aggf1<tm1Qkw>/Aggf1<+> PMID:27522498
- Ccm2: Ccm2<Gt(RRG051)Byg>/Ccm2<Gt(RRG051)Byg> PMID:19151728; Ccm2<tm1.1Kwhi>/Ccm2<tm1.1Kwhi> PMID:19151728
- Hira: Hira<tm1Pjs>/Hira<tm1Pjs> PMID:11884616
- Gna13: Gna13<tm1Soff>/Gna13<tm1Soff> PMID:15919816
- Mpi: Mpi<Gt(OST90588)Lex>/Mpi<Gt(OST90588)Lex> PMID:16339137
- Zfp36l1: Zfp36l1<tm1Seb>/Zfp36l1<tm1Seb> PMID:17013884
- Zmiz1: Zmiz1<tm1Zsu>/Zmiz1<tm1Zsu> PMID:17967885
- Hus1 (HUS1 checkpoint clamp component): Hus1<tm1Led>/Hus1<tm1Led> PMID:10921903; Hus1<tm1.1Rsw>/Hus1<tm1.1Rsw> PMID:15919177
- Abi1: Abi1<tm1Pen>/Abi1<tm1Pen> PMID:21173240
- Cdh5: Cdh5<tm1.1Pec>/Cdh5<tm1.1Pec> PMID:10428027; Cdh5<tm1Pec>/Cdh5<tm1Pec> PMID:10428027; Cdh5<tm2Pec>/Cdh5<tm2Pec> PMID:10428027
- Pdgfra: Pdgfra<tm2Sor>/Pdgfra<tm2Sor> PMID:9226440; Pdgfra<tm1Sor>/Pdgfra<tm1Sor> PMID:9226440
- Tbx20: Tbx20<em1(IMPC)Mbp>/Tbx20<em1(IMPC)Mbp>
- Pam: Pam<tm1Jep>/Pam<tm1Jep> PMID:16225857
- Glmn: Glmn<em1(IMPC)Bay>/Glmn<em1(IMPC)Bay>
- Ubr4: Ubr4<tm1.1Ytkw>/Ubr4<tm1.1Ytkw> PMID:23431188
- Wnk1: Wnk1<Gt(OST38262)Lex>/Wnk1<Gt(OST38262)Lex> PMID:19644017
- Ncstn: Ncstn<tm1Pcw>/Ncstn<tm1Pcw> PMID:12716934; Ncstn<tm1Rroz>/Ncstn<tm1Rroz> PMID:16626651
- Nkx2-5: Nkx2-5<tm1Siz>/Nkx2-5<tm1Siz> PMID:10021345
- Rpl38: Rpl38<Ts>/Rpl38<+>
- Atp1b1: Atp1b1<em1(IMPC)Mbp>/Atp1b1<em1(IMPC)Mbp>
- Aip: Aip<tm1Bra>/Aip<tm1Bra> PMID:17916558
- Faf2: Faf2<em1(IMPC)Mbp>/Faf2<em1(IMPC)Mbp>
- Dot1l: Dot1l<tm1.1Tche>/Dot1l<tm1.1Tche> PMID:18787701
- Sass6: Sass6<em1(IMPC)Bay>/Sass6<em1(IMPC)Bay>
- Rev3l: Rev3l<tm1Rwd>/Rev3l<tm1Rwd> PMID:11050392
- Capns1: Capns1<tm1Pag>/Capns1<tm1Pag> PMID:10825211
- Efnb2: Efnb2<tm1And>/Efnb2<tm1And> PMID:9630219; Efnb2<tm1And>/Efnb2<tm1And> PMID:11880349; Efnb2<tm1.1Henk>/Efnb2<tm1.1Henk> PMID:15223333
- Mib1 (MIB E3 ubiquitin protein ligase 1): Mib1<tm1Art>/Mib1<tm1Art> PMID:16061358
- Tek: Tek<tm1Ber>/Tek<tm1Ber> PMID:15899871; Tek<tm1Sato>/Tek<tm1Sato> PMID:7596437
- Tgfb1: Tgfb1<tm1N>/Tgfb1<tm1N> PMID:7600998
- Angptl6: Angptl6<tm1Yo>/Angptl6<tm1Yo> PMID:15778720
- Eng: Eng<tm1Dyl>/Eng<tm1Dyl> PMID:10348742; Eng<tm1Hma>/Eng<tm1Hma> PMID:10625534; Eng<tm1Mle>/Eng<tm1Mle> PMID:10562296; 2 more
- Tmem100: Tmem100<tm1.1Ysai>/Tmem100<tm1.1Ysai> PMID:22783020
- Syna: Syna<tm1.1Ics>/Syna<tm1.1Ics> PMID:19564597
- Fbxw7as1: Fbxw7as1<tm1Opaz>/Fbxw7as1<tm1Opaz> PMID:16293765
- Setd5: Setd5<tm1.1Mgn>/Setd5<tm1.1Mgn> PMID:27864380
- Rad9a: Rad9a<tm1.1(KOMP)Wtsi>/Rad9a<tm1.1(KOMP)Wtsi> PMID:27671873
- Rasip1: Rasip1<tm1.1Oncl>/Rasip1<tm1.1Oncl> PMID:21396893
- Rb1cc1: Rb1cc1<em1(IMPC)Mbp>/Rb1cc1<em1(IMPC)Mbp>
- Erf: Erf<tm1Gmav>/Erf<tm1Gmav> PMID:17502352
- Zfp148: Zfp148<Gt(XB878)Byg>/Zfp148<Gt(XB878)Byg> PMID:18250154
- Ripk3: Ripk3<tm2Vmd>/Ripk3<tm2Vmd> PMID:24557836
- Flnc: Flnc<em1(IMPC)Bay>/Flnc<em1(IMPC)Bay>
- Adm: Adm<tm1Hku>/Adm<tm1Hku> PMID:11602502
- Piezo1: Piezo1<tm1a(KOMP)Wtsi>/Piezo1<tm1a(KOMP)Wtsi> PMID:25119035
- Enpp2: Enpp2<tm1.1Vart>/Enpp2<tm1.1Vart> PMID:20079728; Enpp2<tm1Mmas>/Enpp2<tm1Mmas> PMID:19808661
- Flt1: Flt1<tm1Jrt>/Flt1<tm1Jrt> PMID:7596436
- Ankmy2: Ankmy2<em1(IMPC)Bay>/Ankmy2<em1(IMPC)Bay>
- Ptpn12: Ptpn12<tm1Mtr>/Ptpn12<tm1Mtr> PMID:17070019
- Romo1: Romo1<em1(IMPC)Kmpc>/Romo1<em1(IMPC)Kmpc>
- Smad5: Smad5<tm1Cxd>/Smad5<tm1Cxd> PMID:10079220
- Paxip1 (PAX interacting (with transcription-activation domain) protein 1): Paxip1<tm1Gdr>/Paxip1<tm1Gdr> PMID:12588986; Paxip1<L5Jcs4>/Paxip1<L5Jcs4> PMID:18710940
- Dlc1: Dlc1<Gt(XE082)Byg>/Dlc1<Gt(XE082)Byg> PMID:20199662
- Prdm6 (PR domain containing 6): Prdm6<tm1.2Jrld>/Prdm6<tm1.2Jrld> PMID:24278461
- Pofut1: Pofut1<tm2Pst>/Pofut1<tm1Pst> PMID:16227600
- Slc30a9: Slc30a9<em1(IMPC)Bay>/Slc30a9<em1(IMPC)Bay>
- Jag1: Jag1<Slalom>/Jag1<Slalom> PMID:11181574; Jag1<Mhdahtu>/Jag1<Mhdahtu> PMID:11259677; Jag1<Mhdahtu>/Jag1<Slalom> PMID:11259677
- Stk11: Stk11<tm1Tpm>/Stk11<tm1Tpm> PMID:11509733; Stk11<tm2.1Tpm>/Stk11<tm2.1Tpm> PMID:11509733
- Tjp1 (tight junction protein 1): Tjp1<tm1Sats>/Tjp1<tm1Sats> PMID:18353970
- Itga5 (integrin alpha 5 (fibronectin receptor alpha)): Itga5<tm1Hyn>/Itga5<tm1Hyn> PMID:7508365
- Kctd10: Kctd10<tm1.2Zji>/Kctd10<tm1.2Zji> PMID:25401743
- Mlst8: Mlst8<tm1Lex>/Mlst8<tm1Lex> PMID:17141160
- Braf: Braf<tm1Zim>/Braf<tm1Zim> PMID:9207797
- Ptprj (protein tyrosine phosphatase receptor type J): Ptprj<tm1Taka>/Ptprj<tm1Taka> PMID:12588999
- Ihh: Ihh<tm1Amc>/Ihh<tm1Amc> PMID:17881493
- Nkapd1: Nkapd1<em1(IMPC)Mbp>/Nkapd1<+>
- Hacd2: Hacd2<tm1b(EUCOMM)Hmgu>/Hacd2<tm1b(EUCOMM)Hmgu> PMID:36693621
- Mdh2: Mdh2<em1(IMPC)Bay>/Mdh2<em1(IMPC)Bay>
- Supt20: Supt20<Gt(RRK304)Byg>/Supt20<Gt(RRK304)Byg> PMID:16751104
- Arap3: Arap3<tm1.2Sve>/Arap3<tm1.2Sve> PMID:20978237; Arap3<tm2.1Sve>/Arap3<tm2.1Sve> PMID:20978237
- Fhod3: Fhod3<tm1Hsum>/Fhod3<tm1Hsum> PMID:23213483
- Ipo9: Ipo9<em1(IMPC)Bay>/Ipo9<em1(IMPC)Bay>
- Parva: Parva<tm1Ref>/Parva<tm1Ref> PMID:19798050
- Tmod1: Tmod1<tm1Sung>/Tmod1<tm1Sung> PMID:12543641
- Gatad2a: Gatad2a<tm1Rnu>/Gatad2a<tm1Rnu> PMID:17565372
- Rnf7: Rnf7<Gt(XE423)Byg>/Rnf7<Gt(XE423)Byg> PMID:22118770
- Cdh2: Cdh2<tm1Hyn>/Cdh2<tm1Hyn> PMID:9015265
- Pik3ca: Pik3ca<tm1Nbm>/Pik3ca<tm1Nbm> PMID:15687236
- Itgav: Itgav<tm1Hyn>/Itgav<tm1Hyn> PMID:9827803
- Mapk7: Mapk7<tm1.1Jdl>/Mapk7<tm1.1Jdl> PMID:15085193; Mapk7<tm1Kda>/Mapk7<tm1Kda> PMID:12093914
- Rspo3: Rspo3<tm1.1Arte>/Rspo3<tm1.1Arte> PMID:18842812
- Itgb8: Itgb8<tm1Lfr>/Itgb8<tm1Lfr> PMID:12050137
- Fn1 (fibronectin 1): Fn1<tm2.1Ref>/Fn1<tm2.1Ref> PMID:17591922
- Alg10: Alg10b<tm1.1(KOMP)Vlcg>/Alg10b<tm1.1(KOMP)Vlcg>
- Mecom: Mecom<tm1.1Miku>/Mecom<tm1.1Miku> PMID:18682242
- Aph1a: Aph1a<tm1Pcw>/Aph1a<tm1Pcw> PMID:15634781
- Gtf2ird1: Gtf2ird1<Gt(XE465)Byg>/Gtf2ird1<Gt(XE465)Byg> PMID:19109438
- Zfpm1: Zfpm1<tm1Sho>/Zfpm1<tm1Sho> PMID:9553047; Zfpm1<tm2Sho>/Zfpm1<tm2Sho> PMID:9553047
- Pigq: Pigq<tm2b(EUCOMM)Wtsi>/Pigq<tm2b(EUCOMM)Wtsi>
- Got2: Got2<em1(IMPC)Mbp>/Got2<em1(IMPC)Mbp>
- Epas1: Epas1<tm1Fong>/Epas1<tm1Fong> PMID:10880563
- Elp1 (elongator complex protein 1): Elp1<Gt(BGB184)Byg>/Elp1<Gt(BGB184)Byg> PMID:19015235; Elp1<tm1Id>/Elp1<tm1Id> PMID:22046433; Elp1<tm1.1Id>/Elp1<tm1.1Id> PMID:22046433
- Ptprb: Ptprb<tm1Dgen>/Ptprb<tm1Dgen> PMID:16514057
- Numb: Numb<tm1.1Zili>/Numb<tm1.1Zili> PMID:11412999
- Cep20: Cep20<tm1.1(KOMP)Vlcg>/Cep20<tm1.1(KOMP)Vlcg> PMID:33686659
- Slc20a1 (solute carrier family 20, member 1): Slc20a1<tm1.2Cmg>/Slc20a1<tm1.2Cmg> PMID:19882669
- Mtap: Mtap<em1(IMPC)Mbp>/Mtap<em1(IMPC)Mbp>
- Rasa1: Rasa1<tm2.1Pdk>/Rasa1<tm2.1Pdk> PMID:25283357
- Dll4: Dll4<tm1Jrt>/Dll4<+> PMID:15466159
- Angpt1 (angiopoietin 1): Angpt1<tm1Sato>/Angpt1<tm1Sato> PMID:8980224; Angpt1<tm2Sato>/Angpt1<tm2Sato> PMID:8980224
- Adam10: Adam10<tm1Psa>/Adam10<tm1Psa> PMID:12354787
- Myh9: Myh9<tm2(GFP/MYH10)Rsad>/Myh9<tm2(GFP/MYH10)Rsad> PMID:20679233; Myh9<tm3(GFP/MYH9/MYH10)Rsad>/Myh9<tm3(GFP/MYH9/MYH10)Rsad> PMID:20679233; Myh9<tm4(GFP/MYH10/MYH9)Rsad>/Myh9<tm4(GFP/MYH10/MYH9)Rsad> PMID:20679233
- Fgfrl1: Fgfrl1<tm1.1Ptew>/Fgfrl1<tm1.1Ptew> PMID:19383940
- Kat2a: Kat2a<tm1Nkt>/Kat2a<tm1Nkt> PMID:11027331
- Klf6: Klf6<tm1Fdmn>/Klf6<tm1Fdmn> PMID:16234353
- Uggt1: Uggt1<em1(IMPC)Mbp>/Uggt1<em1(IMPC)Mbp>
- Mecr (mitochondrial trans-2-enoyl-CoA reductase): Mecr<tm1.1(fabI)Akast>/Mecr<tm1.1(fabI)Akast> PMID:28369354
- Setd2: Setd2<tm1Zhch>/Setd2<tm1Zhch> PMID:20133625
- Vcan: Vcan<em2(IMPC)Mbp>/Vcan<em2(IMPC)Mbp>
- Plpp3: Plpp3<tm1Stw>/Plpp3<tm1Stw> PMID:12925589; Plpp3<tm3.1Stw>/Plpp3<tm3.1Stw> PMID:17610274
- Nog: Nog<em1(IMPC)Mbp>/Nog<em1(IMPC)Mbp>
- Aldh1a2 (aldehyde dehydrogenase family 1, subfamily A2): Aldh1a2<tm1Ipc>/Aldh1a2<tm1Ipc> PMID:10192400
- Shc1: Shc1<tm1Paw>/Shc1<tm1Paw> PMID:10809671
- Cubn: Cubn<tm1Sarg>/Cubn<tm1Sarg> PMID:16787536
- Sptbn1: Sptbn1<tm1Mish>/Sptbn1<tm1Mish> PMID:12543979
- Phgdh: Phgdh<tm1b(KOMP)Wtsi>/Phgdh<tm1b(KOMP)Wtsi>
- Ptk2: Ptk2<tm1Heen>/Ptk2<tm1Heen> PMID:19776009; Ptk2<tm1.1Itl>/Ptk2<tm1.1Itl> PMID:20442405
- Asb2: Asb2<tm2b(KOMP)Wtsi>/Asb2<tm2b(KOMP)Wtsi>
- Mef2c: Mef2c<tm1Eno>/Mef2c<tm1Eno> PMID:9778514; Mef2c<tm1Eno>/Mef2c<tm1Eno> PMID:10395786
- Npm1: Npm1<tm2Ppp>/Npm1<tm2Ppp> PMID:16007073

Further genes annotated to more specific terms (77):
1700067K01Rik, Adamts3, Apela, Arnt, Atg16l1, Atp11a, B9d2, Bcas3, Bmp10, Bmpr2, Cbx6, Cd2bp2, Celf4, Chst11, Chtop, Cmip, Cog6, Coro1c, Crebbp, Crim1, Cripto, Csk, Ctbp2, Dicer1, Dnaaf2,
Ets2, Etv2, Etv6, Fbxw7, Foxf1, Furin, Fzd5, Gata1, Gata2, H13, Hand1, Has2, Hif1a, Hsd17b12, Hsd17b7, Ilk, Kat7, Kdm8, Kdr, Lefty2, Ltap1, Morc2a, Mrtfb, Mycn, Myl7,
Myocd, Notch1, Nrp1, Nxn, Osr1, Pdzk1, Polb, Ppp3r1, Prmt7, Prrc2b, Psph, Raf1, Rala, Ramp2, Rapgef2, Rpgrip1l, Sh3pxd2a, Slc25a20, Tal1, Tgfbr1, Tonsl, Traf6, Trim45, Ubp1, Xpnpep1,
Yap1, Zmynd11
